Compound: ARGENINE VASOPRESSIN
Species: Homo sapiens
Database: DSigDB
Evidence: Therapeutic Target Database

Inhibitor (4):
AVPR2, OXTR, AVPR1B, AVPR1A
